hsa-miR-3916
Homo sapiens, Harmonizome dataset TargetScan Predicted Conserved microRNA Targets

Link: http://www.targetscan.org/cgi-bin/targetscan/vert_70/targetscan.cgi?mirg=hsa-miR-3916
Set type: microRNA
Association: target gene-microRNA associations predicted using conserved miRNA seed sequences
Measurement: association by computational motif search

Genes (355):
KRAS, XBP1, TM4SF1, YLPM1, PAIP1, COL6A3, TP53INP2, PRDM4, CAP1, YTHDF1, NAV3, BCO2, PALM2AKAP2, AR, RBBP4, TSPAN6, HOXB8, IGF2BP2, LPCAT2, NUP98, PHIP, MST1, IRS2, SHISA6, AOX1,
STAMBP, ISX, NCOR1, FAABTP, RBM4, REV3L, LRATD2, EPDR1, DHTKD1, HSD11B1, SNX25, FLI1, AKAP12, SYT7, SDC1, WDR19, CDC40, NMNAT2, MIER3, LINC02874, PURB, ARL3, WNT11, CLVS1, FGF14,
CNR1, RING1, CDIN1, GABRB1, HNRNPK, PFKM, PSMC3IP, FSD1L, CAPRIN1, KPNA1, ZMYND10, KDM5C, SFN, CCT4, ZNF385D, PRDM6, BRCA1, TMEM161B, IL10, SOWAHC, RASAL2, LIF, KIAA0232, KRT33B, UNC5C,
SUMO3, ANTXR2, PODXL, HMGA1, DYDC2, C3orf52, STEAP4, RREB1, ZDHHC5, SRCIN1, SSX2IP, FAM20B, GNAI3, LINC01600, DCANP1, CENPA, THBD, FOXP1, VOPP1, SPPL3, SPNS2, PANK3, MLEC, TMEM50B, SLC11A1,
GRIP2, GBF1, PDYN, ST8SIA5, FNDC5, RAP1GAP2, USP37, FOXO3, MAN1C1, TBC1D20, KIF3A, PRRC2B, LEMD2, CADM3, FOXM1, INSR, GALNT16, FBXO45, TSC22D2, DOCK5, ADAMTSL1, S100PBP, KDM2A, ELAPOR1, KLF12,
SLC39A11, FUS, DDHD2, PCSK1, VPS37A, DDX31, ESPN, KIAA0319L, UPF1, TMEM231, GANAB, TENT4B, EDAR, FBXO21, SCN4B, FIGNL2, HHAT, KCNJ10, MACROD2, CEP350, ZC4H2, ZNF280C, BUB3, UQCC1, SSH1,
MID1, WNT1, RAB5B, SUFU, ATP13A4, TWIST1, LCE2C, PECAM1, NRM, PAFAH1B1, SORBS3, BASP1, DDX3X, DCX, SLC22A23, NFIX, LEFTY1, CD80, SCUBE3, KSR1, TENT5C, ARNT, ZNF831, APC, CFL1,
STMN4, SHISA2, PRKACA, CCNJL, GPR3, KIF5B, JADE2, NEBL, ADGRL1, ADAMTS4, SGK3, C8orf44-SGK3, SPATA6L, YAF2, ABL1, MAN1A1, SPTBN4, FXR2, PRKCD, MED6, DOCK8, SIT1, STAG2, NDRG1, PAX7,
PTPN11, PHTF2, PRRC2C, RBMS1, BAHD1, MANBAL, LELP1, ARHGAP29, DCAF10, SAMD4A, KAT6A, MED13, FMR1, EID1, MMP16, NSD2, GALNT17, KDM5A, NR2C2AP, BAZ2B, MICAL3, FES, HNRNPC, MBD6, FAM110A,
TSLP, ARL8A, MAP3K13, FAM91A1, AGPS, FGF9, LAYN, PPP3R1, SLCO3A1, GPR37L1, HPSE2, RNF14, KREMEN1, PLA2G4E, ARMH3, ELFN2, ARFIP2, RABGEF1, CREB3L2, GDPD4, BTRC, FAM222B, UVRAG, NXPH4, CTNND2,
CPEB4, VSIG10, RBM14, LASP1, ETV6, IER5L, PGM2L1, RTKN, DCAF5, EBF4, PCSK7, PIKFYVE, HMGN2, SUSD5, C6orf89, RBFOX2, TFCP2L1, ILRUN, IPO8, IP6K1, RALBP1, G6PC1, NCOA3, PIK3C2B, ERAL1,
WIPF2, NRK, ADIPOQ, BCAM, KLHL18, IKBKB, SHROOM4, MFRP, BCL2L15, SRSF3, ASPNAT, MTDH, FGL2, PPP1R9A, RC3H1, KCNQ3, DUSP18, LRP8, RAB3B, MKNK1, SIK2, DDX6, ZNF592, ARID1B, SRSF1,
PHF20, TMEM121B, CREBRF, SYT11, MEF2D, CCDC9B, SRGAP3, ZNF862, HAUS6, PRMT1, KPNA6, SAMD12, CBFA2T3, CNNM1, WDFY3, RBMS2, IGF2BP1, MRPL17, SHB, NFAT5, SBNO1, WASF2, PAIP2B, HPCAL4, DTX4,
RHOU, IQSEC2, RORA, FKTN, CHIC1, SAP30BP, BSN, DNAJC18, L2HGDH, MED1, TAOK1, FOXP4, LPP, PFKFB2, HIF3A, RANBP10, TNRC6B, ANKFY1, ZNF618, OPCML, DDHD1, IL6R, MAPK1, INO80D, SAP30L,
PRKCA, OTULIN, PAQR5, NPAS3, RUNX1T1
